# TERF1 (telomeric repeat binding factor 1)

Organism: Homo sapiens
Source: ChEA3 tissue library, heart
Content: genes co-expressed with the factor in samples of this tissue

Co-expressed genes (300):
CFAP95 SOX2 USP44 SYT6 RPRM GALNT3 TFAP2C PMAIP1 NLRP7 LEFTY1 FGF19 GDF3 RPL39L FOXB1 NMU RND2 HTR1D GLDC DRAXIN GUCA1A KLRG2 PAK1 CRIPTO3 TMEM125 CAMKV
ESRP2 FRAT2 PHC1 VASH2 MEIOB ECEL1P1 CRIPTO DNMT3B CNMD L1TD1 ZDHHC22 MAD2L2 UTF1 FOXI3 GPC4 SYN3 HES3 FA2H ALPG ZNF398 PCSK9 MTA3 KIF5A KCNG3 SEPHS1
KRTCAP3 TP73 AP1M2 KLK8 PIM2 KCNK12 DPPA2 CLN8 FOXH1 EEF1B2P2 MFSD6L TMEM64 RASAL1 LHFPL4 HRH3 MAP7 ZFP42 CEBPZ TESMIN ECEL1P2 CRYGEP GABRQ DPPA5 CD24 SLC7A3
CBLC POU5F1 GNG4 NSUN7 RP11-240B13.2 EPHX3 SEMA6A CARMIL3 MIS18A SOX21 MEF2B SALL2 PDZD4 NANOGP8 ZNF296 CALB1 PNPLA5 SIRT1 TERT RPSAP28 GDPD2 FAXC EGR4 AJAP1 HSP90AB1
KDF1 EPHA1 GID8 RPS6P12 HHLA1 ECEL1 FAM120A2P GPR160 MAGEA4 FAM220CP FOXJ1 EPCAM PHF21B NKX1-2 LARGE2 RP11-640N20.6 ZSCAN10 PTMA CHEK2 DAZL VSTM2B CNFN FCHO1 TKT RP3-406A7.3
TCF7L1 ZNF589 PIPOX CARMIL2 SALL3 GABRA3 PIMREG DCAF12L1 VRTN VSIG10L CYP2S1 NANOGP2 FOXA3 SNRPD1 CTD-2537I9.19 JARID2 SELENOV JPH4 TMA16 SCNN1G RP11-388B24.4 NUFIP1 JPT1 TTYH1 NLRP2
ZNF649 CRYBG2 RHOV SET RP11-389O22.4 KDM2B MT1G SAE1 PRKCG CABP7 RP11-759L5.2 CORO2A MMP24 PKMYT1 RP11-214N15.5 HMGB3 LSM6 CCT4 RTP1 RPS15AP25 SKA3 GABRA5 PCDHA1 RAD51 C13orf42
RP11-864N7.2 RPL4P3 UBE2S COPG2 CENPH ETV4 KRT8P5 RP3-406A7.1 YEATS4 ESRP1 PLP1 SLC6A15 RBFOX3 NAT10 NFE2L3 CPNE9 FXYD7 RUMY4 KLHDC7A EEF1A1P27 POTEKP RCC2 DSCC1 C2CD4C UCMA
HTR3A CTD-2061E19.1 CTBP2 ARHGEF19 TOP1MT CRABP1 CKMT1B EEF1A1P17 KLK13 XKR6 NSUN5 SBK1 AUNIP RPS23P7 AC016577.1 GLS2 RUMY1 BRIX1 RNASEH2A ADGRG5 ACTL6B PDPN SMIM24 SNRPF CENPU
SUMO2 SYNGR3 RBM46 HNRNPF AC114755.4 RP11-28P17.3 RMI2 CENPS-CORT POLR1G CLDN7 NUDT10 SCGB3A2 PLAAT5 RP11-296A18.5 CNIH4 GULP1 DNAJC2 STK24 ERAS ADD2 C19orf84 EXOSC9 ZDHHC19 ANKRD34B TDRP
CKMT1A CFDP1 SINHCAF TUBB8P7 FGFR4 MREG CDCA5 RP5-837J1.1 RP11-307I14.2 ZWILCH RP11-347C18.1 RPSAP11 NCAPG2 RP11-486M3.3 PIF1 BRSK2 NLRP12 PABPC1L2B TUBB4A SULT4A1 GRB7 RP11-204K16.1 TNFRSF8 ERP29 HTR2C
BHLHE23 RP3-486I3.4 EXOSC3 ARHGEF35 AC104131.1 AUTS2 RP1-182O16.1 PNMA5 TMEM132D DOC2A KCNH6 RPS6 RPL10P1 CTB-85P21.1 FAM222B SUSD3 CDCA8 RP11-229A12.2 TUBB8 ABHD12B GPR143 EEF1A1P15 TTLL6 NUDT1 RDM1
